Organism: Homo sapiens
Source: MSigDB 2026.2.Hs, GO cellular component

Members (673):
EFCAB7 TRAF3 THBS1 F2 PPP1R9B SNX5 CD79B SLC4A1 SEMA7A GNAZ TNF CCR1 ICOS RPL27 PLET1 CCR4 FGB RPS26 GNA13 CD48 LRRC24 TFRC CD3E SELP HSPA8
IQGAP1 CD3G GNA11 LIFR FCN2 PTPN22 AP2A2 ADAM20 GEM FASLG GRIA1 KDR FGG TRAF5 AZGP1 IL31RA MOG SPN NEU3 CD79A ST14 ICAM1 BLOC1S1 BTNL10P CARMIL2
GNG13 IL6ST IL11RA BTN3A2 RYR2 MS4A2 IL3RA ENOX2 ENPP3 MAP2K2 IL13RA1 CHMP4C RNF31 STX1A NDUFAF5 CLEC14A PLCB3 F3 SCNN1A SAMD10 DSG1 GNB1 KCNIP1 CD8A ERMAP
CLEC4A GNG10 ALG9 RGS8 ITGAL CD163L1 RAET1G THY1 ITGA5 ABCG2 CD33 CD27 GNA15 KDSR ANO1 ITGA1 SPTSSA CDH1 GNAL VAMP4 FES CTLA4 LCT KLRK1 ACKR2
FDFT1 DNAI2 RAB5A CXCR6 FCRLA B2M SYAP1 CXCR3 MILR1 CXCR4 FCRL2 CD9 NTSR1 AQP2 SLC22A11 CSF2RA TNFRSF11A BTNL9 SERPINA5 CNP CD200R1L PDGFRA BTN1A1 FOLR2 MASP2
NLRP10 TRAF3IP2 CXCR1 TNFRSF9 NPHS2 ITGAE FKBP1A SPPL2A ULBP1 RASGRP4 CLEC12B BTN3A3 INSR UGT8 AP2S1 FCRL6 IL2RB NOA1 CD22 SHROOM4 ROBO4 PLAUR CHMP4B FOLR1 GNAS
CD3D CD28 HCK IL2RA HLA-B C2CD2L ABCG1 CLEC2B CEACAM21 CACNB4 CXCR2 RHOA NT5E IL6R CD1B GNAI1 NCF1 CCR9 CAPN2 PTPN4 CD36 LDLR MUC16 PECAM1 MIEN1
ITGB6 AP2M1 CTSA HHLA2 STAC3 LITAF BTN2A1 LDLRAP1 MUC17 ACKR4 MPL HLA-G AP4B1 FCGR2B ADCY3 BTNL8 MCF2L SPTA1 NCAM1 GNG4 FCRLB CA4 CERS1 JAK3 CLCN3
CD163 TNFRSF13B FCGR2A CD34 TRPM8 LRRK2 CD69 CERS5 MFGE8 TMC1 GNB2 PLEKHA4 CD209 MYD88 KRAS SLC38A1 JUP ATP6AP2 EPM2A FADD ALG12 CD58 GPHN IL12RB1 GHR
GPR88 RPS28 GNAT3 ITGA3 GPIHBP1 PI4KB GLRA1 TH CD1E MS4A1 BTN3A1 BORCS8 RGS4 KIT HLA-DRA CHRNA7 CTSK TRAF6 ITGA6 HM13 PRMT8 HLA-DQB2 P2RX7 GPC4 CCR2
GNRH1 GFRA2 IL23R HLA-F EPM2AIP1 FCGR2C RGS5 FCGRT CD84 HLA-DPB1 SPPL3 CD24 CERS2 ACP1 DMD FCER2 CD59 ENTPD1 AQP4 TGM3 CNR2 C3 FCRL5 FCGR1A HLA-DRB3
ITPR3 OSMR PITPNM2 VAPA GP1BA CALR IL12RB2 QTRT2 COLEC11 TNFRSF4 TGFBR3 RAET1E CLEC4M ALG6 SLAMF6 IL5RA KCNAB1 CDK16 RASAL3 CNTFR ACKR3 RTN4RL2 RAB21 HK2 AMOT
CDH13 MCAM IL4R RAET1L HMGCR PCSK9 FLOT1 SPTB CD40 CHRNA4 BLOC1S2 BTNL3 ALG14 CCR10 ALG1 RGS13 CLEC4G FCER1G CD5 PGM5 GNA14 HID1 CLEC6A CRLF1 CXCL9
ECE1 ABCA1 AJAP1 ACE MYH10 GNG7 SPTLC2 PLCD3 COLEC10 CERS4 GCK CHUK DEGS1 CD1A CYTH1 MYO1F CD2 BCAM MASP1 HLA-C ANTXR1 GNGT1 FAS S1PR1 PTPN3
RGS16 DLG1 CD207 RGS2 CD74 GNG14 CD83 P4HB CD226 ITGA2 FER CD80 SLC7A5 CLEC2D TAS2R16 CLEC2A CLEC4C ANPEP SLAMF8 PLAU P2RX1 CXCL10 LAG3 KAT2A DIABLO
ANK1 STAB2 CTSB TFR2 CD40LG GNAT2 JAK1 FCGR1BP TRADD SELE BTN2A2 LITAFD CXCR5 KCNJ3 GNB3 MICALL1 CLEC4E ENPEP RGS1 TIRAP TMEM123 SLAMF1 IL33R BDH1 LY9
GNB4 GNG11 SCUBE1 HLA-DQB1 ABCC4 OTULINL SPA17 LY6G6D BORCS5 HLA-DRB5 CD1D ALG10B ITGAV SDC1 ALG13 ADAM30 UMODL1 ADA GNGT2 FERMT2 LY6G6C THADA NPC1 HYAL2 THBD
DNAJA1 EPHA5 GNAQ GFRA3 SLC2A4 ITGA2B PRNP GNG12 BMPR1A RGS21 SNAP23 VSTM5 STAC2 HLA-DRB4 IL21R CUBN CHMP4BP1 BORCS6 HK1 PRLR CD274 CCRL2 MICA ITGB1 GFRA1
PTEN GFRAL RGS17 CHMP4A AKAP5 FGF8 FCRL3 GNG3 IL13RA2 LY6G5C SAMD12 TNFRSF13C HLA-DRB1 CLPTM1 GNB5 ATP1B2 RGS20 ADGRE1 CD19 CERK CD4 RGS19 EEF1A1 KXD1 ALG3
LRP2 RASA3 ITGB2 IGSF21 CANX F10 CHMP7 SPPL2C RPS29 ESYT3 ABCB1 PALM IL17A ULBP2 ALG2 CFP DNAJC19 CDH5 PTPN1 EPN3 OSBPL2 GNAI3 PKHD1 VTCN1 KCNQ1
COA8 CDIP1 IKBKB ALG8 PLG HLA-E TCN2 GNG5B ADAM21 BAIAP2 GNG5 IL13 PTPN7 IL40 SCNN1B ICOSLG BCAP31 JAK2 CD248 RS1 PKD2 CFB PTPRC CLEC4D ITGAX
SNX18 ATP2C2 ASTN1 CYLD CD1C IL9R TLR8 BORCS7 ESYT2 GRIA2 ADAM29 EEF1A2 GNAI2 HLA-DQA1 IL7R TRAF2 ITGAM MYZAP FCRL1 RACGAP1 CLEC4F EPOR QTRT1 HLA-DQA2 ANXA5
ADAM9 TGFBR2 STAC SQLE ADGRA3 PPP3CA SYT6 CCR7 VCAM1 GFAP GNAO1 PLCD1 SNAPIN CCR8 SPPL2B HEPACAM AP2A1 TLR4 ITGB3 HLA-H LILRB1 HK3 LILRB4 ASGR2 RGS18
FCGR3B ASPSCR1 ENG CD244 GNG8 S100A6 HLA-DPA1 GSR SLAMF9 HKDC1 GNG2 FCN3 CCR6 SPTLC1 KLRD1 CSF2RB TYK2 RTN4R TNFRSF14 PTP4A1 BTNL2 PDCD1 MBL2 FCRL4 BECN1
CD14 HLA-A LAMP1 GP2 IL2RG MICB XCR1 LYN BTN2A3P G6PD NRCAM ALOX15 MR1 CLEC17A CX3CR1 GFRA4 FGA AMBP DAG1 HFE ARF1 CRLF2 LSS PRND IDE
CD86 SCNN1G GNA12 TRGV9 ASGR1 CCR3 FARP1 CD200R1 LEPR ALCAM CLEC10A ULBP3 SLAMF7 CHRNB2 PAM16 EFNA5 MYH9 PLCD4 KLRC4-KLRK1 DNAJA3 ANTXR2 TAPBP SLC4A3 KCNAB2 B4GALT1
FCN1 STARD3 AP2B1 SELL BIRC2 PDCD1LG2 CXCL12 CCR5 SOCS3 GNAT1 PKP4 CD276 DNAJB2 CSF3R CGAS GM2A HTRA2 FCGR3A ALG5 FCER1A GRK2 LY6G5B TNFRSF18

Set: GOCC_SIDE_OF_MEMBRANE
side of membrane
Exact source: GO:0098552
